# abnormal t cell activation

Organism: Mus musculus (genes given as human orthologs)
Source: Harmonizome dataset MPO Gene-Phenotype Associations
Set type: phenotype
Association: gene-phenotype associations from phenotyping studies of knockout mice
Measurement: association by various assays depending on phenotype

anomaly in the process of producing effector T cells from naive T cells (Mammalian Phenotype Ontology, MP_0001828)

Genes (264):
LIF, CD4, TNFRSF1B, IL17A, ICOS, LEP, IKZF1, TNFSF14, DTX1, PIM2, PTGER4, TNFRSF18, STAT6, SASH3, PFDN1, MAP3K2, AHNAK, CRLF2, JAK3, CORO1A, ST8SIA1, MBP, TNFRSF9, ITGAM, LAPTM5,
EPHB6, FOXP3, ITK, B3GNT2, MAP4K1, PSMB10, APPL1, WIPF1, RELA, SUCNR1, RIPK2, G6PC2, RELB, MMP19, TNFRSF21, AIRE, E2F1, ITPKB, FAS, THEMIS, RASSF5, SOX13, SAMSN1, MAP4K3, PIK3CG,
NFKB2, GPR132, TRIM21, NFKBID, ACKR4, PSMB11, RNF128, MYC, IL6ST, RHOH, IL20RB, ZBTB32, RAP1A, DOK1, LAX1, IMPDH1, IRF1, HLA-A, ETS1, PPP3CA, CLPP, BHLHE40, TNFRSF4, IGHM, MARCHF7,
BCL10, PDCD1LG2, CIITA, CD81, SELL, TRAF5, ITGAX, RASGRP1, TNFRSF13C, MOG, SPTA1, DOCK8, HSH2D, VAV1, RCAN1, ARHGEF6, STK4, IKZF3, E2F2, MTA2, TYROBP, PGAP3, DIAPH1, HAVCR2, RAG2,
CCR5, NOS2, CD74, CD276, SKIL, IL7R, CD2AP, PRKDC, TESPA1, MAPK14, IL27RA, PTPN9, FYN, FOXO3, IL4R, GADD45A, DCK, MALT1, STAT4, CDKN1B, MXI1, PTPRCAP, LAT2, CRTAM, TNFSF4,
CD44, DUSP10, ITGAD, ELF4, CRH, FASLG, STAT5B, TNFSF13B, CCL5, ZC3H12D, PLAU, PTPN22, NUP98, CD48, NPY1R, CD28, IL2RA, WAS, GADD45B, CBL, NCOA3, RAC2, CBLB, PAWR, TIGIT,
IL2RG, IL12B, DBNL, RC3H1, REL, BHLHE41, UBE2N, NFAT5, BCL6B, SKAP1, CTLA4, HLA-DMA, ERAP1, IL17F, BTLA, TRAF1, IL23A, SAC3D1, CD86, LBR, PPP3CB, ORAI1, CD151, LRFN2, SATB1,
PPM1D, HR, CISH, HRH1, MAP3K8, FYB1, PRKCH, CCND3, CCR6, FOXN1, LY9, IL1R1, CD226, PRKCE, IL21R, TXNIP, PTPRC, BIRC2, TP53, MMP9, STAT1, IL31RA, STK17B, ITGAL, SELENOK,
FCER1G, CD1D, TBC1D10C, GRAP, TERC, LEPR, DCLRE1C, NDFIP1, IFNB1, MAPK8, TNFSF13, SPN, BCL2L1, CD274, SH2D1A, IL10, CADM1, NFKBIA, TNFRSF14, HCLS1, CD83, BCLAF1, DGKZ, EIF2AK2, MAPK9,
IL2, MAP3K14, ITGB2, MAPK3, CARMIL2, ZAP70, LIG4, GNAI2, ADCYAP1, IRF4, GFI1, TSPAN32, CCR2, IL12RB2, SH2D2A, NEDD4, LCP2, BIRC3, NFKB1, DUSP4, RGS2, IL2RB, CDK6, CDKN1A, KSR1,
ARHGEF1, PRF1, PRKCQ, SIT1, JUND, CD5, CD247, SMAD3, LCK, IL15RA, CARD11, LAT, CD3G, NCKAP1L

Link: http://www.informatics.jax.org/searches/Phat.cgi?id=MP:0001828
